Organism: Mus musculus
Source: miEAA, NPInter mature

microRNAs (1):
- mmu-miR-320-3p

microRNA set: Dpf3
